# KANK4

Organism: Homo sapiens
Source: Enrichr library BioPlex 2017
Set type: proteins that physically interact with the named protein or belong to its complex
Resource: http://bioplex.hms.harvard.edu/

Genes (13):
- OSCP1 (organic solute carrier partner 1)
- PDCD2L (programmed cell death 2 like)
- TLN1 (talin 1)
- TLN2 (talin 2)
- TRAPPC1 (trafficking protein particle complex subunit 1)
- TRAPPC10 (trafficking protein particle complex subunit 10)
- TRAPPC14 (trafficking protein particle complex subunit 14)
- TRAPPC2 (trafficking protein particle complex subunit 2)
- TRAPPC3 (trafficking protein particle complex subunit 3)
- TRAPPC4 (trafficking protein particle complex subunit 4)
- TRAPPC5 (trafficking protein particle complex subunit 5)
- TRAPPC9 (trafficking protein particle complex subunit 9)
- TRIM11 (tripartite motif containing 11)
